# OXA1L

Organism: Homo sapiens
Source: miEAA, miRTarBase mature

microRNAs (37):
- hsa-miR-6829-3p
- hsa-miR-1304-3p
- hsa-miR-98-5p
- hsa-miR-2276-3p
- hsa-miR-4639-3p
- hsa-miR-26b-5p
- hsa-miR-6783-3p
- hsa-miR-6770-5p
- hsa-miR-6741-3p
- hsa-miR-6890-3p
- hsa-miR-6836-3p
- hsa-miR-1307-3p
- hsa-miR-93-3p
- hsa-miR-6852-5p
- hsa-miR-100-5p
- hsa-miR-6499-3p
- hsa-miR-1253
- hsa-let-7b-5p
- hsa-miR-6778-3p
- hsa-miR-6796-3p
- hsa-miR-3194-3p
- hsa-miR-1343-3p
- hsa-miR-5693
- hsa-miR-5001-3p
- hsa-miR-6791-3p
- hsa-miR-6722-5p
- hsa-miR-6794-3p
- hsa-miR-301b-3p
- hsa-miR-4638-5p
- hsa-miR-671-5p
- hsa-miR-939-3p
- hsa-miR-580-3p
- hsa-miR-5698
- hsa-miR-660-3p
- hsa-miR-4294
- hsa-miR-4284
- hsa-miR-6742-3p
